Galloway-Mowat syndrome 7
Xenopus tropicalis, Alliance of Genome Resources disease annotations

A Galloway-Mowat syndrome that has material basis in homozygous or compound heterozygous mutation in the NUP107 gene on chromosome 12q15.

Identifier: DOID:0061290
Synonyms: GAMOS7
Parent terms: is a autosomal recessive disease; is a Galloway-Mowat syndrome
Evidence codes: IEA electronic annotation

Associated genes (1):
- nup107 (nucleoporin 107kDa): implicated via orthology, IEA based on NUP107 (Hsa)
